# Paullone

Organism: Homo sapiens
Source: DSigDB
Evidence: ChEMBL activity

Targets (1):
- SIRT2 (sirtuin 2)
